Organism: Caenorhabditis elegans
Source: Alliance of Genome Resources disease annotations
Evidence codes: IEA electronic annotation

Associated genes (2):
- his-71 (Histone H3.3 type 1): implicated via orthology, IEA based on H3-3A (Hsa)
- his-72 (Histone H3.3 type 2): implicated via orthology, IEA based on H3-3A (Hsa)

Disease: Bryant-Li-Bhoj neurodevelopmental syndrome 1
A Bryant-Li-Bhoj neurodevelopmental syndrome that is characterized predominantly by moderate to severe global developmental delay with impaired intellectual development, poor or absent speech, and delayed motor milestones and that has material basis in heterozygous mutation in the H3F3A gene on chromosome 1q42.
Identifier: DOID:0051011
Synonyms: BRYLIB1
Parent terms: is a Bryant-Li-Bhoj neurodevelopmental syndrome
